positive regulation of peptide hormone secretion
Canis lupus familiaris, Gene Ontology annotations

Any process that increases the rate, frequency, or extent of the regulated release of a peptide hormone from secretory granules.

Identifier: GO:0090277
Parent terms: is a positive regulation of peptide secretion; is a positive regulation of hormone secretion; is a regulation of peptide hormone secretion
Regulates: positively regulates peptide hormone secretion
Child terms with annotated genes: positive regulation of insulin secretion (27); positive regulation of corticotropin secretion (4); positive regulation of growth hormone secretion (1); positive regulation of glucagon secretion (1); positive regulation of somatostatin secretion (1)
Aspect: biological process
Evidence codes: IEA electronic annotation; ISS sequence or structural similarity

Genes annotated directly (4):
- FGB (fibrinogen beta chain): involved in, IEA
- FGG (fibrinogen gamma chain): involved in, IEA
- GRP (gastrin releasing peptide): involved in, ISS
- TFR2 (transferrin receptor 2): involved in, IEA

Further genes annotated to more specific terms (32):
FFAR4, CAPN10, CRHR1, TM7SF3, STX4, SOX4, BLK, CRH, TCF7L2, RFX6, C2CD2L, NR1H4, SLC2A2, GCK, SCT, FFAR1, NNAT, ISL1, NLGN2, LRRC8A, TRPM5, IRS2, UCN3, UCN, GHRL,
GPER1, ADCY8, MCU, GCG, TRH, DOC2B, MLXIPL
